# ZNF256 (zinc finger protein 256)

Organism: Homo sapiens
Source: ChEA3 tissue library, lymphatic
Content: genes co-expressed with the factor in samples of this tissue

Co-expressed genes (300):
ZNF551, ZNF747, ZNF17, STK4, RPL23AP51, ZNF174, GTF2IP12, RP11-797H7.1, TXNL4B, RP11-1277A3.2, HNRNPA1P35, WDR89, RPL23AP64, RBAK-RBAKDN, LRIF1, MAP2K1, ZNF28, SPATA32, IQCC, ZNF701, WDR70, SPDYE5, ZNF184, FBXW8, VSTM2A,
WFIKKN2, ZSCAN32, ZNF385C, SP140, ZNF417, CTD-2083E4.5, TMF1, RSL24D1P11, SH3BP5, IGHV5-78, SNRPCP3, RPS6KB1, ZNF525, ZNF43, RPL13P6, RP11-640N20.6, PDCL3P5, RPL23AP55, ZNF519, PLEKHA2, SHISA6, ZNF566, TIAM2, ZNF830, ZNF813,
L3MBTL1, LASP1NB, ZKSCAN7, FCF1P2, TTBK2, CTD-3105H18.18, CALCB, MRPS9, REDIC1, RPL13P4, GTF2IP7, HLA-L, ZNF839, AP1B1P1, RP11-820K3.4, ZNF765, HNRNPA1L2, RAD9B, RPL5P30, TRBV18, RP11-384K6.6, RP11-162G10.1, KCNJ9, TRAJ35, LL22NC03-80A10.6,
RP11-587D21.1, RP11-576N17.3, PHLPP2, PROX2, RPL23AP23, ZSCAN12, RP11-17P16.2, PDE4B, TXLNB, TUNAR, DUXAP7, RP11-309L24.4, TAB3, LINC01347, RNF32, STAM, MTCO3P44, ZIK1, C4orf17, AMD1P3, AL590762.10, PRDM2, CDCA4P1, FCF1P7, RP11-113K21.1,
DDX19B, B3GNT4, RPL21P136, GJB7, HSD3BP4, AC005154.7, MTND5P25, CLLU1, WDCP, ZPLD1, ZC3H6, C16orf95, RP11-231P20.6, ARIH2, RP3-366N23.4, BCLAF1P1, ZFP41, RBM4B, RP11-330L19.2, SLC16A6, DPRXP4, SNRPCP4, NDUFB4P3, SP110, RP11-349G13.1,
NT5C1B-RDH14, DIS3L, RPS15AP16, ZNF608, TRBV7-5, ZNF669, LRRC72, RP11-365D9.1, GDF5-AS1, ZC3H12B, ZNF860, MARK2P9, ZHX2, RP11-231N9.1, ELOCP19, ZNF345, MTND4LP7, FGFBP3, RP11-506B6.7, RPL7P17, RPS3AP12, METTL16, YBX1P8, ZBTB1, RAD51AP1P1,
PLEKHF2, ZNF550, VPS52, RP11-330M2.3, RP11-382D8.3, RP11-173A6.2, PTP4A1P6, GANC, EIF3EP2, ZNF785, RP11-478C6.1, RP11-55K22.2, NEMP1, KRT8P23, RP11-769N21.2, RP11-568G11.5, TRIM17, COX6B1P5, LHFPL2, THUMPD3, TPM3P7, TARDBP, FMO8P, RNF2, AC069542.1,
MDC1, IGKV7-3, ATP5PBP1, KHDRBS2, CEP152, GINS4, RP11-269G24.7, PRPF18, RP11-101B14.4, BTBD18, INTS12, CDK12, ZNF383, SNUPN, CREB1, IQUB, RP11-274B21.13, RP11-358L22.2, TAF1, ORC3, CR1L, RP4-800M22.2, RPS16P5, TRAJ37, AKAP13,
EIF2S3, RP11-10O17.1, IL1RN, DET1, ZBTB32, MTND2P19, RP11-353N4.5, NPM1P26, ZNF433, CECR7, OR7A5, RCAN3, BNIP5, RP11-18B3.2, ACYP2, ZNF782, SLC25A6P3, AC024560.3, DCUN1D2, RP11-170N16.2, BMS1, IGBP1P1, RP11-662B19.1, RP11-1060J15.3, FNDC7,
CSNK1G1, EPC1, CTD-2218G20.1, RP11-136I13.2, LINC00680, RP11-665C16.1, AL022345.7, AC008759.1, ZNF761, RP11-677N16.1, VPS26BP1, NUTM1, RP11-611O2.2, PPIE, BAZ1A, CROCCP3, CLEC4GP1, DDX11L8, ZNF398, ZBTB35, RP11-255E6.5, FAM3D, RP11-1174L13.2, EIF4ENIF1, KIF27,
DCLK3, RPL12P21, PCDHGB9P, ZNF875, FBXO28, EIF4E2, KCNRG, BLOC1S5, LRRC37A2, NPIPB1P, ZNF529, CCSAP, PPP1R9B, LRRC37A, ZFAT, AC079781.7, ANKRD31, RP3-425P12.4, RP11-568K15.2, ZFP90, ZNF101, LY9, KCNE5, ATP5PBP5, ZNF718,
SLC10A2, AC125238.2, RPL7P52, RP11-101B14.1, EFL1, MRPL35, DMAC2L, STIM2, LRRC37B, MED1, BANP, EFCAB11, SNN, SGO1, ZNF845, IGHV1OR16-3, SMR3B, CLUHP3, ARID3B, TET3, ASS1P1, TRAJ32, HMGB1P20, NEFM, CRNKL1
